Organism: Homo sapiens
Source: MSigDB 2026.2.Hs, Human Phenotype Ontology

Members (9):
TOMM7, CTSK, CCN2, RUNX2, GH1, DSE, ANKRD11, ATP7A, PEX2

Gene list: HP_PERSISTENT_OPEN_ANTERIOR_FONTANELLE
Persistent open anterior fontanelle. The anterior fontanelle generally ossifies by around the 18th month of life. A persistent open anterior fontanelle is diagnosed if closure is delayed beyond this age. [https://orcid.org/0000-0002-0736-9199]
Exact source: HP:0004474
